Organism: Homo sapiens
Source: Enrichr library Rummagene kinases
Set type: gene sets mined from supplementary tables of open-access papers
Resource: https://rummagene.com/

Genes (194):
ABCB11, ABL1, ACADM, ACP2, ADH1A, ADH1B, ADH1C, ADH4, ADSL, AFMID, AGK, ALG12, ALOX15B, AMPH, ANAPC1, ARSA, ATP2A2, ATP6V0B, ATP6V1G3, ATR, BRAF, CA14, CACNA1B, CACNG6, CCL2,
CCL5, CD14, CEL, CHST7, COMP, COX5B, CREB3, CREB3L1, CYP8B1, DCLRE1C, DCTN2, DDO, DGKZ, DIAPH1, DVL2, ENOPH1, ENPEP, ERBB2, EXOSC1, FGF1, FOXA3, FUT8, FZD7, GABARAPL2, GALT,
GCNT4, GFPT1, GRM1, GSTZ1, H2AC18, H2AC19, HADH, HADHA, HEXA, HGS, HIF1A, HK1, HLA-DMA, HLA-DMB, HMGCR, HS3ST1, HSPA1A, ID2, IDUA, IFNA1, IFNA10, IFNA13, IFNA14, IFNA16, IFNA17,
IFNA2, IFNA21, IFNA4, IFNA5, IFNA6, IFNA7, IFNA8, IGF1R, IHH, IKBKB, IL15, IL22, IL7R, ILK, INPP5B, ITGA9, KCNJ1, KIR2DL1, KIR2DL2, KIR2DL3, KIR2DL4, KIR2DL5A, KIR2DL5B, KIR2DP1, KIR2DS1,
KIR2DS2, KIR2DS3, KIR2DS4, KIR2DS5, KIR3DL1, KIR3DL2, KIR3DL3, KIR3DP1, KIR3DS1, KITLG, LARS2, LDHB, LDHC, LGMN, MAGOH, MAP2K1, MAP2K2, MAP2K4, MAP3K4, MAP3K7, MAPK11, MARS2, METTL2A, METTL2B, MGST1,
MT-CO2, MTR, MYD88, NANS, NCF4, NEIL1, NEU3, NMRK1, NOS3, NRCAM, OR51D1, PANK2, PDPK1, PDPK2P, PFKFB2, PGF, PHGDH, PIGU, PIM2, PLA2G10, PLA2G2D, PLA2G2E, PLA2G6, PLAU, PLCB4,
POLR2J, POLR2J2, POLR2J3, POLR2K, POMC, PPP3CC, PRKCE, PSMA4, PSME3, PTK2, PTPRN2, RAC2, RAD50, RBKS, RFC5, ROBO1, RPA1, RPA2, RPS13, RRAS2, RXRB, SCD, SDHB, SEC61A2, SERPINB5,
SLC4A4, SMC1B, SNW1, ST8SIA5, STX3, SULT1E1, SYNJ2, TACR1, TAF11, TAT, UBE2O, UCKL1, UGT1A10, UGT1A7, UGT1A8, UGT1A9, UROS, VAV2, WASL

Gene list: PMC10119310-41598 2023 33059 MOESM4 ESM.xlsx-KEGG-geneset-IKBKB IKBKB
Study: PMC10119310
